Gene set: Impaired Limb Coordination MP:0001524
Species: Mus musculus
Database: Enrichr library MGI Mammalian Phenotype Level 4 2024
Set type: genes associated with a phenotype
Resource: http://www.informatics.jax.org/

Genes (59):
- Slc12a6 (solute carrier family 12, member 6)
- Atf2 (activating transcription factor 2)
- Dmrt3 (doublesex and mab-3 related transcription factor 3)
- Slc25a12 (solute carrier family 25 (mitochondrial carrier, Aralar), member 12)
- Ldb3 (LIM domain binding 3)
- Cntn1 (contactin 1)
- Htt (huntingtin)
- Cntnap1 (contactin associated protein-like 1)
- Cycs (cytochrome c, somatic)
- Zfp106 (zinc finger protein 106)
- Lpin1 (lipin 1)
- Ntf3 (neurotrophin 3)
- Etv1 (ets variant 1)
- Cacna1a (calcium channel, voltage-dependent, P/Q type, alpha 1A subunit)
- Atp2b2 (ATPase, Ca++ transporting, plasma membrane 2)
- Washc4 (WASH complex subunit 4)
- Pla2g6 (phospholipase A2, group VI)
- Rora (RAR-related orphan receptor alpha)
- Scn8a (sodium channel, voltage-gated, type VIII, alpha)
- L1cam (L1 cell adhesion molecule)
- Etv4 (ets variant 4)
- Shc1 (src homology 2 domain-containing transforming protein C1)
- Cdk4 (cyclin dependent kinase 4)
- Cacnb4 (calcium channel, voltage-dependent, beta 4 subunit)
- Gal3st1 (galactose-3-O-sulfotransferase 1)
- Kcne1 (potassium voltage-gated channel, Isk-related subfamily, member 1)
- Epha4 (Eph receptor A4)
- Zic1 (zinc finger protein of the cerebellum 1)
- Kcnn2 (potassium intermediate/small conductance calcium-activated channel, subfamily N, member 2)
- Agrn (agrin)
- Atp8a2 (ATPase, aminophospholipid transporter-like, class I, type 8A, member 2)
- Grm1 (glutamate receptor, metabotropic 1)
- Park7 (Parkinson disease (autosomal recessive, early onset) 7)
- Grid2 (glutamate receptor, ionotropic, delta 2)
- Dst (dystonin)
- Efnb3 (ephrin B3)
- Psap (prosaposin)
- Clcn1 (chloride channel, voltage-sensitive 1)
- Myo5a (myosin VA)
- Adgrg6 (adhesion G protein-coupled receptor G6)
- Chchd10 (coiled-coil-helix-coiled-coil-helix domain containing 10)
- Egr2 (early growth response 2)
- Galc (galactosylceramidase)
- Vamp1 (vesicle-associated membrane protein 1)
- Ppm1l (protein phosphatase 1 (formerly 2C)-like)
- Fus (fused in sarcoma)
- Gars1 (glycyl-tRNA synthetase 1)
- Ntrk3 (neurotrophic tyrosine kinase, receptor, type 3)
- Bdnf (brain derived neurotrophic factor)
- Mid1 (midline 1)
- Spg7 (SPG7, paraplegin matrix AAA peptidase subunit)
- Atp7a (ATPase, copper transporting, alpha polypeptide)
- Dnm1 (dynamin 1)
- Trpc3 (transient receptor potential cation channel, subfamily C, member 3)
- Lama4 (laminin, alpha 4)
- Dync1h1 (dynein cytoplasmic 1 heavy chain 1)
- Aga (aspartylglucosaminidase)
- Gli2 (GLI-Kruppel family member GLI2)
- Rorb (RAR-related orphan receptor beta)
